# Carpal osteolysis

Organism: Homo sapiens
Source: Human Phenotype Ontology gene annotations

Osteolysis affecting carpal bones.

Genes with this phenotype in their diseases (3):
- MAFB (MAF bZIP transcription factor B): multicentric carpo-tarsal osteolysis with or without nephropathy (OMIM:166300, 29/29); Multicentric carpo-tarsal osteolysis with or without nephropathy (ORPHA:2774, very frequent)
- MMP14 (matrix metallopeptidase 14): Multicentric osteolysis-nodulosis-arthropathy spectrum (ORPHA:371428, very frequent); Winchester syndrome (OMIM:277950, 2/2)
- MMP2 (matrix metallopeptidase 2): Multicentric osteolysis-nodulosis-arthropathy spectrum (ORPHA:371428, very frequent); multicentric osteolysis, nodulosis, and arthropathy (OMIM:259600, 2/5)

Identifier: HP:0001495
Synonyms: Carpal bone osteolysis
Parent terms: is a Abnormal carpal morphology; is a Osteolysis involving bones of the upper limbs
